Organism: Saccharomyces cerevisiae S288C
Source: Alliance of Genome Resources disease annotations
Evidence codes: IEA electronic annotation

Associated genes (3):
- TPK1 (cAMP-dependent protein kinase catalytic subunit TPK1): implicated via orthology, IEA based on PRKACA (Hsa)
- TPK2 (cAMP-dependent protein kinase catalytic subunit TPK2): implicated via orthology, IEA based on PRKACA (Hsa)
- TPK3 (cAMP-dependent protein kinase catalytic subunit TPK3): implicated via orthology, IEA based on PRKACA (Hsa)

Disease: fibrolamellar carcinoma
A hepatocellular carcinoma characterized microscopically by laminated fibrous layers interspersed between the tumour cells. The polygonal, deeply eosinophilic tumor cells arise in non-cirrhotic livers.
Identifier: DOID:5015
Synonyms: fibrolamellar hepatocellular carcinoma; fibrolamellar variant of hepatocellular carcinoma; hepatocellular carcinoma (fibrolamellar variant); oncocytic hepatocellular tumor
Parent terms: is a hepatocellular carcinoma
